# positive regulation of protein secretion (GO:0050714)

Organism: Homo sapiens
Source: miEAA, GO Annotations mature

microRNAs (1):
hsa-miR-199b-5p
